GO term: cytosolic large ribosomal subunit
Species: Schizosaccharomyces pombe
Database: Gene Ontology annotations
Description: The large subunit of a ribosome located in the cytosol.
Identifier: GO:0022625
Parent terms: is a large ribosomal subunit; part of cytosolic ribosome
Aspect: cellular component
Evidence codes: EXP inferred from experiment; IBA biological aspect of ancestor; IEA electronic annotation; ISO sequence orthology

Genes annotated directly (48):
- rpl1001 (60S ribosomal protein L10): part of, EXP PMID:39379376; IBA
- rpl1101 (60S ribosomal protein uL5): part of, EXP PMID:39379376; IBA
- rpl13 (60S ribosomal protein eL13): part of, EXP PMID:39379376; IBA
- rpl14 (60S ribosomal protein eL14): part of, EXP PMID:39379376; IBA
- rpl1502 (60S ribosomal protein eL15): part of, EXP PMID:39379376; IBA
- rpl1602 (60S ribosomal protein uL13): part of, EXP PMID:39379376; IBA
- rpl1701 (60S ribosomal protein uL22 RPL17): part of, EXP PMID:39379376; IBA
- rpl1802 (60S ribosomal protein eL18): part of, EXP PMID:39379376; IBA
- rpl1901 (60S ribosomal protein L19): part of, IEA; IBA
- rpl1902 (60S ribosomal protein L19): part of, EXP PMID:39379376; IEA; IBA
- rpl2001 (60S ribosomal protein eL20): part of, EXP PMID:39379376; IBA
- rpl2102 (60S ribosomal protein eL21): part of, EXP PMID:39379376; IBA
- rpl22 (60S ribosomal protein eL22): part of, EXP PMID:39379376
- rpl2302 (60S ribosomal protein L23): part of, EXP PMID:39379376; IBA
- rpl2402 (60S ribosomal protein eL24): part of, EXP PMID:39379376; IBA
- rpl2501 (60S ribosomal protein uL23): part of, EXP PMID:39379376; IBA
- rpl26 (60S ribosomal protein uL24): part of, EXP PMID:39379376; IBA
- rpl2701 (60S ribosomal protein L27): part of, EXP PMID:39379376; IBA
- rpl2801 (60S ribosomal protein uL15): part of, EXP PMID:39379376; IBA
- rpl29 (60S ribosomal protein eL29 RPL29): part of, EXP PMID:39379376; IBA
- rpl3001 (60S ribosomal protein eL30): part of, EXP PMID:39379376; IBA
- rpl301 (60S ribosomal protein L3): part of, EXP PMID:39379376; IBA
- rpl31 (60S ribosomal protein eL31): part of, EXP PMID:39379376; IBA
- rpl3202 (60S ribosomal protein eL32): part of, EXP PMID:39379376; IBA
- rpl3402 (60S ribosomal protein L34): part of, EXP PMID:39379376; IBA
- rpl35 (60S ribosomal protein L35): part of, EXP PMID:39379376; IEA; IBA
- rpl35A02 (60S ribosomal protein eL33): part of, EXP PMID:39379376; IBA
- rpl3602 (60S ribosomal protein L36): part of, EXP PMID:39379376; IBA
- rpl3702 (60S ribosomal protein eL37): part of, EXP PMID:39379376; IBA; IEA
- rpl3703 (60S ribosomal protein eL37): part of, IBA; IEA
- rpl3801 (60S ribosomal protein eL38): part of, EXP PMID:39379376; IBA
- rpl39 (60S ribosomal protein eL39 RPL39): part of, EXP PMID:39379376; IBA
- rpl401 (60S ribosomal protein uL4): part of, EXP PMID:39379376; IBA; IEA
- rpl402 (60S ribosomal protein uL4): part of, EXP PMID:39379376; IBA; IEA
- rpl42 (60S ribosomal protein eL42): part of, EXP PMID:39379376; IBA
- rpl4301 (60S ribosomal protein eL43): part of, EXP PMID:39379376; IBA
- rpl44 (ribosomal L28e protein family domain-containing protein): part of, EXP PMID:39379376; IBA
- rpl502 (60S ribosomal protein L5): part of, EXP PMID:39379376; IBA
- rpl6 (60S ribosomal protein eL6): part of, EXP PMID:39379376; IBA
- rpl701 (RNase MRP subunit, ribosomal protein L7-like Rpl701): part of, EXP PMID:39379376
- rpl8 (60S ribosomal protein eL8): part of, EXP PMID:39379376; IBA
- rpl801 (60S ribosomal protein uL2): part of, IBA; IEA
- rpl802 (60S ribosomal protein uL2): part of, IBA; IEA
- rpl803 (60S ribosomal protein uL2): part of, EXP PMID:39379376; IBA; IEA
- rpl902 (60S ribosomal protein L9): part of, EXP PMID:39379376; IBA
- rpp201 (ribosomal protein P2): part of, IEA; ISO
- rpp202 (ribosomal protein P2): part of, IEA; ISO
- rpp203 (ribosomal protein P2): part of, IEA; ISO

Genes annotated directly: part of, ISO (5):
- rpl4102 (60S ribosomal protein eL41)
- rpl702 (60S ribosomal protein L7b)
- ubi2 (ubiquitin-60S ribosomal protein L40 fusion protein)
- ubi1 (ubiquitin-60S ribosomal protein L40 fusion protein)
- rpl4101 (60S ribosomal protein L41)

Genes annotated directly: part of, IBA (32):
- rpp103 (ribosomal protein P1)
- rpl2002 (60S ribosomal protein eL20)
- rpl15 (60S ribosomal protein eL15)
- rpl3401 (60S ribosomal protein L34)
- rpp0 (60S ribosomal protein uL10)
- rpl2101 (60S ribosomal protein eL21)
- rpl1603 (60S ribosomal protein uL13)
- rpl1102 (60S ribosomal protein uL5)
- rpl1702 (60S ribosomal protein uL22)
- rpl2702 (60S ribosomal protein eL27)
- rpl2301 (60S ribosomal protein L23)
- rpl3802 (60S ribosomal protein eL38)
- rpl3201 (60S ribosomal protein L32)
- rpp101 (ribosomal protein P1)
- rpl101 (60S ribosomal protein uL1)
- rpl3002 (60S ribosomal protein eL30)
- rpl1202 (60S ribosomal protein uL11)
- rpl2401 (60S ribosomal protein eL24)
- rpl4302 (60S ribosomal protein eL43)
- rpl1002 (60S ribosomal protein L10)
- rpl35A01 (60S ribosomal protein eL33)
- rpl2502 (60S ribosomal protein uL23)
- rpl3601 (60S ribosomal protein L36)
- rpl1201 (60S ribosomal protein uL11)
- rpl501 (60S ribosomal protein uL18)
- rpp102 (ribosomal protein P1)
- rpl1801 (60S ribosomal protein L18)
- rpl901 (60S ribosomal protein L9)
- rpl102 (60S ribosomal protein uL1)
- rpl302 (60S ribosomal protein L3)
- rpl2802 (60S ribosomal protein uL15)
- rpl1601 (60S ribosomal protein uL13)
